Organism: Mus musculus
Source: RegNetwork

Targets (5):
Parp1 Cenpc1 Cenpe Cenps Rasd1

Regulator: Cenpb (centromere protein B)
